# Macrophages, Heart

Organism: Homo sapiens
Source: singleCellBase
Tissue: Heart

Markers, PMID 31589297 (3):
C1QA C1QB CD14

Markers, PMID 32227090 (2):
CD163, MRC1

Markers, PMID 32403949 (6):
CD163 FMN1 F13A1 MRC1 RBM47 RBPJ

Markers, PMID 32698686 (3):
CD68, FCER1G, C1QA

Markers, PMID 33086873 (3):
- CCL4 (C-C motif chemokine ligand 4)
- CCL3L1 (C-C motif chemokine ligand 3 like 1)
- CXCL5 (C-X-C motif chemokine ligand 5)

Papers: Cell atlas of the foetal Human heart and implications for autoimmune-mediated congenital heart block | The ACE2 expression in human heart indicates new potential mechanism of heart injury among patients infected with SARS-CoV-2 | Transcriptional and Cellular Diversity of the Human Heart | Single-Cell Transcriptomic Profiling of Vascular Smooth Muscle Cell Phenotype Modulation in Marfan Syndrome Aortic Aneurysm | Cell-Type Transcriptome Atlas of Human Aortic Valves Reveal Cell Heterogeneity and Endothelial to Mesenchymal Transition Involved in Calcific Aortic Valve Disease
